H3K27me3 mononuclear cell hg19
Homo sapiens, Enrichr library ENCODE Histone Modifications 2015

Set type: genes marked by a histone modification in a cell type, from ChIP-seq
Resource: http://genome.ucsc.edu/ENCODE/downloads.html

Genes (2000):
OR10H4 NGB TEX9 PP14571 MITF HAS1 ARHGAP44 TMEM45B GRIN2B TRPM8 LRIG3 PTPRM IRX6 FAM138D LHFPL2 ANK1 LOC392232 TMEM98 OPHN1 TPD52L1 ADRA2C SCN9A LINC02875 LOC645206 LOC284080
CFAP74 MGP RTL5 BAIAP2L1 CCDC185 FGF14 DRD1 SOX21 SNX7 LOC100132891 MIR1253 TNFRSF19 GCKR CCDC50 LOC100507389 ESRP2 LOC100287616 PPARG MSX2P1 CFAP161 COL14A1 SHOX JPH2 HORMAD2 SLC18A1
FAM184B ENOSF1 SELENOV MRAP2 ZNF729 SLC2A14 LOC149950 LOC285627 PLS1 SLCO5A1 RCN1 MIR203A DYDC2 TEKT3 TACC1 DNAH11 CTXN2 FOXB2 BPIFA1 LINC01558 MMP10 H2AC2P LINC00261 AKR7A3 MIR152
MARVELD3 HOXC5 RUNDC3B CDCP1 CABLES1 SLC19A3 RBFOX1 DRD4 APC2 TRPM6 LAMC3 NPW LRFN3 OR4N4 MYO3A HIVEP3 PRPH VASH2 MDFI BEX2 EPHA4 BCL11B PTPRO EPN3 LAMA2
PDK4 RNF207 IL12RB2 TRIM72 PAX6-AS1 RTKN ERICH6B LOC100506779 EGLN1 SNORD114-13 TMEM59L CALB2 LINC00473 MIR4520-2 ENO2 SLC7A3 ZFP2 GRHL2 SORCS3 YPEL4 PCDHGB3 ABCC13 CIMIP2C AQP3 LOC151300
MARK2P9 DRC1 EDARADD RHPN2 MIR4497 TRPC7 AQP4-AS1 RXRG TMTC1 GPC4 TNK1 RPH3A ETV1 SFRP1 HES5 SSTR4 LOC100506994 PAWR NEFH SLC27A6 ABCB4 BCAM FAM43B GRAMD2A MIR3150B
CDH13 ASCL3 PDZRN3 ABCA17P MESTIT1 NR2F1-AS1 GUCY1A1 KCNQ2 PCDHA13 FAM225B MIR4795 LRAT SP7 MIR3193 SEC31B COXFA4L2 VWC2L CHRNB3 RNF157 LPO MIR203B LMOD1 TBX2 ELAVL4 LOC284798
TSPAN11 CLDN18 CPT1C NSG2 KRTAP12-2 CNMD EFCC1 LRRC37A5P FKBP10 ANKRD26P3 USP44 KRTAP5-1 GADD45G CCL20 ACTA1 ESRP1 NEBL PLAAT1 PCDHA6 TMEM277P GPRC5A STK3 PSD SHROOM3 KBTBD12
NGF ROBO3 TTLL7 APOH LOC100507588 NPR1 FHL1 TMCC3 SLC4A10 MIR193A TRAM1L1 EMILIN3 MGC12916 CSPG5 AADAT RASSF5 LOXL4 TBC1D8B MARCHF10 KRT18P55 CCK LMX1B PRRT1 MYO5C LOXL2
OR6C68 RHOBTB3 OPRM1 RBPJL LOC100505806 TENT5B AK1 UNC5D SLC16A2 CCN1 PALM3 KCTD14 RXFP3 LOC389033 SNRPD2P2 JPH4 CAND2 C4orf36 TRIM71 SLC34A2 FNDC11 MAP7 ZFP42 SOX7 HOXC4
RGL3 RAB6C COL4A5 BIK GNAI1 ECEL1P2 GLT1D1 RNF220 MGC2889 SYT1 PLEKHG6 RBP1 AKNAD1 MIR4461 TMEM132A RAB19 CECR7 MADCAM1 APLNR LOC63930 MS4A13 CD24 CD86 MIR4256 KCNV1
GJC3 APCDD1L SHTN1 DPF1 PCGF2 COLGALT2 LOC339524 RBPMS TFCP2L1 PROP1 PPARGC1A SPP1 ANKRD45 TRIM9 HAPLN1 SLC26A8 GPR68 SLC18A2 LOC339442 HYKK C1orf94 LOC100507629 GIPC3 KRTAP19-8 EMCN
UGT3A2 SGCE COL6A5 PCDHGA4 CBR3 SNORD114-6 CD8A CIDEA CNPY1 XKR4 HTR2A RAB27B FCRL4 ZMYND15 FGF23 LOC255130 DMRTA1 AVPR1B GLP1R AMPD1 LOC644189 SLC2A1 ARHGEF17 CDC42EP5 LOC401074
PCDHB15 LEMD1 LINC00475 CYP2A13 RHBDL1 SLC5A1 ADRA1A LOC400456 SLC4A4 KCNT2 COL5A3 PDGFRL C2CD4D COL26A1 C14orf39 ALDH2 PRDM5 SLC9A7P1 CYP2S1 PYY FBXO41 DPP6 EPHX2 PTGS2 CRB3
GADL1 LOC100507489 GMPR NRXN1 NECTIN3-AS1 TTPA C1QTNF2 IAPP CALCB DAB2 ENPP2 CYP1A1 AOX1 MIR504 SEC14L4 FLNC CLCA2 FAM181B CLEC4GP1 ACHE CYP26B1 ACVR1C FZD6 ZNF878 CDH6
SCN4B ZIM2 ADAM30 OR2AG1 HCN4 CEACAM6 GNA15 CSMD2 MIR596 ROCK1P1 LOC644554 UBXN10 TRPM4 CLGN LOC100507218 PTCH2 MIPOL1 TRIM58 FZD4 ANO3 DDAH1 BPIFC ZPBP2 MIR618 SEMG2
LOC494558 DNAJC22 CAVIN1 EBF3 GALNT13 PCDHB19P SLC26A4 COL21A1 ISLR2 CAV2 USH1G MEIS2 PCDHGB1 KRT10 SIX3 THPO SLITRK5 ADCY3 C3orf70 DMC1 PROS1 HOXC8 SPOCK3 CLUHP3 RHOC
GPR62 CPLX2 SYT4 SH3RF3 MIR449A SAXO5 CTNNA3 SIAH3 KCTD1 TSHB LOC100288974 MIR4508 KIF19 CBLN2 ONECUT1 CAMK4 ITGB8 PHGDH DKFZP434A062 LINC01600 DNAH10 PON3 GAP43 OR10A7 CLPSL2
SYNDIG1L LOC200726 OSGIN1 TGFB1I1 MIR4693 GPR85 LRRC56 PCSK1 SOX3 LOC100507127 GLI3 COL22A1 NKX2-8 CSMD1 VAX2 FOXC2 MIR3150A KAZN HAP1 XKR5 LYPD1 SETBP1 PMP22 IFNG KCNH2
TCEAL9 OR6C76 ZNF177 ARHGAP40 RAET1L ARSJ ZNF883 GLIPR1L1 C1orf56 POU2AF3 UCP1 RAET1G THBS2 NRSN1 GRXCR1 ZNF232 ADAM32 MEIOC LGSN SIM2 LOC100288428 MOGAT3 CCDC39 NTF4 RHCG
PPP1R3G SLC13A5 MELTF NOS1 SGIP1 ZNF595 LRP6 MTUS1 NEXN NAP1L2 MIR4694 SUSD5 SLN MIR4683 NTSR2 TBC1D4 B3GALNT1 H2AC25 RANBP17 SSTR1 CCDC85A PVALEF MIR653 CLEC4E EHD2
MIR4321 ATP8B2 GPR88 RBM24 BEX1 BATF3 NTNG1 DIRC3 SLC46A2 LOC283392 SLC6A12 FXYD7 GNMT ADRA2B NODAL ANGPTL2 SNAI2 OTOP1 DKKL1 MRAS FOXA3 MMP14 BOLL C12orf56 KLHL14
COL24A1 MIR196B CYP46A1 LOC100128977 HOXD3 DBX2 SCNN1G MCOLN2 AFP PRDX2 SERP2 RXFP2 ADAMTS9-AS2 NIPAL1 MIR935 CTSV TMEM198 CCDC158 MFSD2B SPZ1 MIR2682 TLL2 QPCT SOCS2 DBNDD2
SGCZ DDN LOC100128640 LOC647323 RIC3 HMGA2 DHRS3 FAM153CP LOC149837 ANO2 ASAH2B IRX3 CDA CHST4 LTK CIBAR1 FAM133A RASL12 UNC93A TMEM14A STARD8 ARC ID4 SLC2A12 MYLK
LURAP1L CXCL12 MSRB3 PHLDB1 LGMN SYNM KISS1R SLC52A1 LINC00242 FBXO39 SNORD113-7 WDR86 OPCML CARMIL1 DEFB127 NR2F1 NXPH3 ICOSLG SGPP2 PRTFDC1 SPOCK2 ANKS1B CHSY3 WDR17 MIR4679-2
MORC4 C8orf82 KIAA1755 PTX3 KIAA0087 MARCHF1 ACTL6B BMP6 LINC00028 ARSI WSCD2 TCEAL7 SNORD114-17 TRIM36 PLLP PCDHB12 SNORD113-1 ELMOD1 LOC339529 HSF4 DRGX CHGA GATA6 SLC27A2 PNOC
IL36R SLC30A10 LDB2 TAFA4 ANO4 RHOV WWTR1-AS1 ACSS3 PRXL2A SACS LOC728012 SPRY1 DLL1 NAT16 SP5 MIR3621 IQSEC1 BCAR3 COL1A1 INSRR DMRT1 LRRIQ1 DLX5 LINC00254 SRC
RASSF10 NOVA1 LINC00092 CNTN1 SLC45A3 OR4D1 GRP ITGA11 POU3F4 CNTNAP1 COLCA1 LINC00574 IGF1 KITLG CFAP276 TCL1A LRRC8E HS3ST3A1 LOC100506394 OPRK1 TMEM54 CFAP65 COL11A1 PCDH19 ENTREP1
TNMD ATP2B2 GLRA2 SOX5 NBEA CRISPLD1 LOC100287216 RASSF6 MIR124-3 LOC729177 CLEC4G SNCA MPV17L RORB FBXO27 SLC30A3 ARPIN PLPPR1 CYP4X1 TTC28 SCARA5 LOC255167 B3GNT3 PCDHGA1 CBLN4
CMKLR1 FOXD2-AS1 ZNF300P1 RNF150 AMER3 SRRM4 LRRC38 BAIAP3 OLFM1 PPP1R3C ARPIN-AP3S2 PCDHGA8 GIPC2 CYB5R2 TUBB2B CYP2J2 HAPLN4 GSTM3 CYP7A1 FAM110B ANOS1 CIART EPHA2 HYDIN CRMA
STAC2 SYT5 OR1G1 LMCD1 C2orf66 CNNM1 NCKAP5 LOC100288524 ASPG GLRA3 IRS4 DGKK LAIR2 SYTL2 SEMA3E PRR16 ARMS2 NOTO VSTM2L CA10 THAP10 KREMEN2 GALNT14 SORCS2 GRIA1
LOC100128811 EMILIN2 DIPK2B KRT19 LOC284801 BMP2 MIR449B ABCG4 LOC643201 AHSG FBLN7 ITGB3 ANKUB1 LOC154449 NIM1K SLC38A1 SLC5A5 BCAT1 TMED11P EVC2 KCNA6 SLC6A20 EMX2 CILP2 SH3BGRL2
DPYSL2 TFPI LOC440461 CCDC63 PCDHAC2 SLC44A5 FMO1 NAV1 SNORD113-6 FMO2 LOC144481 ACVR2B TMEM132E-DT LOC284648 STMND1 CFAP299 MFAP2 PRDM6 ESYT3 DEFB126 DNAH12 OR9K2 SIX6 SNX16 LECT2
PCDHGB6 NT5DC2 QRFPR MAP7D2 SLC5A8 LOC728739 HJV PCBP4 ANKK1 XK UBE2QL1 ZNF876P TSLP DNAAF3 FUT2 KY SNORD114-19 ADCY5 ARPP21 GPR101 KRT8P41 ARHGEF40 ACOT1 LRTM2 SCGN
PAM EPB41L3 OCLN EMP2 CA14 HOXD11 LBH PHYHIP ANPEP HAO1 HHIPL1 LOC100507096 KRTAP3-3 DTX3 OR6C75 ARHGEF37 SKAP1 LRRC26 TSHR VSTM5 HID1 MGAT5B FRZB RGS4 CACNG6
MT1IP PABPC3 SNORD113-5 P3H4 IL17A MC3R RARRES2 P3H2 MIR216B LOC146513 POU4F2 BPIFA3 SOX2 KCNH4 CNTN2 SYNE1 CTSLP8 NHEG1 TRPC6 LOC284950 ITIH2 AS3MT IFNLR1 MATK MXRA5
RNF222 NTF3 FGF12 CLDN11 ARLN NR0B1 CEP70 NRG4 ANXA10 CLDN7 USH1C KLK10 NKX2-2 KCNG2 NPFFR1 FXYD6-FXYD2 SH3RF2 GCG CRNKL1 EFHB CADM2 KRT24 GRAMD2B MLLT10P1 LOC100192378
LOC100506474 PTH2R LOC149773 GSX2 THBS1 DLX3 LOC646999 OVOL1 NEUROD2 MYCNOS BHMT2 SLC35F4 B3GNT9 SLC16A14 LOC100131366 MT1JP IL9 PRUNE2 SEMA6D MIXL1 C1QL2 PTPN14 ASB4 HAS2-AS1 FIBCD1
GRIA3 NR4A1 TULP1 IL17RB C10orf55 ATCAY HES7 TUBB3 SHROOM1 LINC00485 CLVS1 SOSTDC1 ARHGEF11 FGFR1 ACMSD BAZ2B LHX5 DZIP1L SLC22A31 SAMD12-AS1 BEGAIN BDKRB1 TTLL10 HNF1B DEFA10P
SVOP PCDH17 AOC1 PLAC9 DEFA6 KRTAP5-5 KCNK4 ATP6V0E2 UTS2R LEP SDHAP3 NELL1 TFAP2C MIR126 OXT PIEZO2 CRISPLD2 MAGI1 LIN28A WFDC2 HES6 OLFM3 SAMD5 FOXF1 PLPPR4
HSPB8 F13A1 LINGO1 LARGE2 LOC100507410 TMEM229A SYT15 PNPLA5 ONECUT3 EBI3 MOS RNF175 MT3 OR1J4 MT1E OTX2-AS1 LINC00421 P4HA2 LHX2 IQGAP3 FHIP1A CPNE9 G0S2 RTN4RL1 SOX14
LOC100131208 TEKT2 HOXD4 SLC30A2 WNT3A COL9A2 IL22 FLJ43390 LOC644145 P3H3 HES1 PCDHA12 KLHL34 MYBPC2 DEFA5 ADGRA3 LOC646862 SPATS2L GPR63 OR10H3 ADIRF PCDHA1 IFTAP LOC643802 C1orf115
LOC100507003 KCP LOC100128264 ENTPD3 COL13A1 CXCL11 CDH12 GCSAML SEPT5-GP1BB LOC285084 PCDHA3 MIR4773-2 EREG MMP9 GABRA1 LARGE1 SPSB4 MIR9-1HG FMOD SOWAHB GUCY2D SLC2A2 MIR4281 NACAD IRS1
BCL2L2-PABPN1 SERPINB7 CST6 LOC283731 BHMT MIR4277 CACNG2 ILDR1 SNORD114-23 KCNH6 NKX6-3 SPRED3 JHY TMSB15A TRPA1 WNT2 MIR196A2 FAM228A KSR2 MYO1C TMEM63C MYF6 MIR4456 TINCR CAV1
TMEM132C DCC ZMAT4 OXTR PCDHGA6 RHOJ PCDHB18P FGA SNORD114-29 CACNG4 LHFPL3 KLHL40 ZNF454 LRRC36 CDH10 EFNA1 OR2G3 NSUN7 TPH1 NOTCH3 SST MYH10 GP1BB CACNA1G CXCL2
RASIP1 LOC100287314 SNORD113-9 FOXD4 SPACA1 SPRR2D NAALAD2 ACVR1 CDC20B TACR3 ARHGEF26 CCDC184 SYNPO2 SEMG1 LOC150568 ST8SIA6 TIMP3 RFX8 NEFM ASIC2 LHFPL5 ESAM HES3 ODAD2 TGFBI
SLC36A2 PROKR1 PRNT LRFN2 MIR548AA2 C1orf198 SGK1 CLDN3 PHOX2B TCEAL5 HOXA9 GRB7 CACNA1C IL1RAPL1 SYNDIG1 KLK4 SMIM3 RIPPLY2 SIX2 GJB3 LOC113230 SCRN1 DRD5 SNTG1 PRAC1
KCNA4 GAREM2 ANKRD30B NID1 KLB DGKG GRM8 CERKL GPRIN2 CORIN TTC34 FKBP9 PTH KRT72 BLID RAB3B MPP2 THSD1 SERPING1 ANK2 SLC4A8 GATM PCLO ANKRD30BL POM121L2
PTPN5 EFS OLR1 NDP BNC1 CCDC80 KRT8 C9orf50 PTPRN MXRA8 SGMS2 LOC100286979 CDH8 LOC100130148 GLB1L2 TRAPPC3L GCAT ADGRA1 FRMD4B GUCY2F TMEM176B TMPRSS12 MMP2 LOC645166 SNAR-C3
LILRB5 PTCHD3 SYT12 MIR9-3 SLC66A1LP ZNF560 FXYD6 PAH LINC00114 AZIN2 LRRC49 STON2 CC2D2A NPTX1 ST8SIA1 MINAR1 SULT6B1 IL33 NICOL1 PSEN2 DNASE1L2 CCDC60 GJC1 APOC1 SEC14L2
MMP23B C8orf48 TFAP2A CNKSR3 TGM2 STAC TNFRSF13C RNF138P1 NRG2 PODN HAR1B ADH7 CDH22 FAP KCNH7 AVP TBXT LOC728084 MAGI2-AS3 MIR4783 LNX1 DNAH2 B3GNT5 FCGBP MYH13
PACSIN1 RTL4 TMEM74B INHBB GATA3 FEZF1 ZNF833P PEG3 BICDL2 F2RL3 RGS16 PCDHGB2 SLC22A10 SLC5A7 TPH2 FOXD3 RBP5 PDE4B CAVIN3 ATP2C2 GAPDHS LOC728978 TMEM132E PYGO1 CACNA1A
OR1J1 VCAN MIR137 IGFL3 PKHD1L1 UNC13A LOC100288748 HCRTR2 APOE RBP7 MAGI2 SLC15A1 HSPB6 DPYSL3 DMRT3 CNTN5 LOC100128993 GLDN ZNF215 CLEC11A ANO1 SNORD114-25 HTR3B CGA LOC254559
SNORD114-2 LMTK3 TRIM2 CACNG7 FER LINC00327 SNORD114-21 LOC100127983 FABP7 ANKS4B CDO1 E2F8 CPED1 MXRA7 KCNN2 KRT25 FHL5 PROKR2 LINC02897 KRT27 LTF ELOVL4 SPOCK1 GNG11 CYP7B1
DIRAS2 CREG2 ZP2 PTK7 DEFB128 FRMPD4 CCDC149 MAMDC2 LZTS3 ALOX15B TUSC1 DEFA4 FOXQ1 TMEM26 CFAP95 NMS LOC100131138 DAB1 TCEA3 NHSL3 ESX1 CTLA4 IL31RA TTLL6 CFAP97D1
MGC45800 LOC100129620 LINC01549 PCDHB2 PKDREJ SLC47A1 SAMD4A GULP1 GDAP1L1 ST6GAL2 P4HA3 DPY19L2P4 MIR578 VTRNA1-3 GIPR GAL3ST3 CADPS2 MIR483 VSTM4 KCNN3 ANKRD18B GPR50 MALL LOC389332 LOC100506368
RASAL1 NOXO1 TCP11 NOBOX RASGRP3 ELAPOR1 SLC17A6 TMEM272 STK32B EPS8L2 LRRC4C IL13 CYP1B1 MEOX2 SMTNL2 RNF126P1 SOX11 LOC100128054 FOXR1 DPYSL4 INSYN1 COL12A1 CRACR2B PNMA8B CIBAR1-DT
TANC1 REEP2 NLRP14 TMEM35A SUN3 KCNK1 PTPRS BDKRB2 PRDM8 SOX13 TMEM235 LORICRIN SHISAL2B PRDM16-DT TBC1D12 DLGAP1 TMEFF2 MIR3648-1 CASKIN2 LIN7A SMOC1 NWD2 SPRR2A SHISAL2A GFRA2
PTGR1 FEZF2 PHYHIPL THRB FHOD3 HSPB1 BCO2 SAA4 LOC284576 PCDHB13 EPOP FZD8 TMEM52B SPIB KATNAL2 CDKL1 RFTN2 FOLH1 MRC2 MIR609 LOC646278 MSX2 DKK2 FUT9 CABCOCO1
ABCA3 C10orf67 SNORD113-4 MIR4803 TDRD5 ARTN AFAP1 GABRB1 LOC389458 ACSL6 RPL31P11 LOC554223 ACTN2 SHCBP1L LINC02381 ADAMTS19 CGREF1 DNAI2 HEPACAM AQP4 FGF17 CFAP100 GPR143 NAGS CPZ
FERMT1 IGF2-AS IRF4 TEAD2 PDE2A C7 PACRG ADAMTSL3 SNORD114-1 CCDC175 LOC644248 GAD1 KRT18 SCN1A MIR3908 PSMG2 DNAH6 CPNE7 NTM NPFFR2 KLK13 ABCG2 TAS2R7 ZNF777 IRAK3
PRKG1 MIR4325 TRPV4 GCM2 GSX1 BCL2L2 PGF ANK3 AJM1 INHA SHD WWC1 LMO1 DAAM2 TAMALIN PCDHB14 GPAT3 CEP15 ALDH1L1 ETV7 TIAM1 L1TD1 MIR34C KLHDC8A C1orf116
ZNF300 EFCAB10 PTCHD1 ISYNA1 LINGO3 LMO3 FLT1 EBF1 CCDC81 OSMR CARMIL2 LRRFIP1 PRRG1 CDKN1A CFTR CSDC2 DIRAS3 B4GALNT1 HCRTR1 TMEM181 LOC100652791 UNC5C PDYN PRSS22 TGFB2
SYBU NCALD KIRREL3 PCDH10 GABRR3 DGCR5 GJD4 CRH MMP15 GDF3 WASF3 IFNA2 PGAP4 PLEK2 STK32A CRHBP ST6GALNAC5 SUSD4 PYDC1 LOC728819 SNORD114-20 MYH8 IL11 KANK4 CA12
IGSF1 PRRT2 PAK6-AS1 TF CWH43 SLC25A48 CYFIP1 H2BC26 LOC100126784 ADORA2A-AS1 SPINT1 MIR4500HG LOC100131320 PCSK9 EGFR HOXD9 MYEF2 TAS2R9 IGF2BP3 FOXE1 CIZ1 TRIM32 TAS2R8 FGF19 ASIC4
ULBP1 NEUROG2 NBL1 KCNMB2 SPARC CNFN HPN NCAM1 KANK3 LOC286186 CCDC78 GDPD4 PP12613 GPRC5B KAAG1 DLX4 TACR1 ASCL1 CERS3 ZNF662 MLPH BSPRY ARHGEF28 CAMKV KRT20
CIMIP1 C12orf42 IFNA6 PPL PRDM12 HSD17B14 NIPAL2 PDGFD TMEM74 CHST6 KRT26 UCN GABRB2 ZDBF2 NEUROG3 MEGF10 KRT39 TMEM196 TRPC5 GJA10 GPC6 SH3D19 CFAP47 CDK5R2 SLC8A2
MCHR2 SLC22A24 ZFP37 NPY1R KIF12 VMO1 OLFML2A BDNF ADRB3 NALF1 CPE VGLL3 CKM SRPX S1PR3 CD302 CDH7 FAIM2 P2RX6P ERN2 TNFRSF18 ADGRV1 PNMA2 TACSTD2 HECW1
PCDHGA7 MIR3687 DYDC1 KCNJ6 BLMH ESRRB PRLR LOC729911 L3MBTL1 HOXB7 KCNJ10 LGR6 PNCK TTC9B CTSL RASD2 TMEM253 LOC100132526 FILIP1 ZNF697 LBX1-AS1 MYT1 DEFB125 LRRC10B BMP7
TSPYL5 TCHHL1 PABPC4L CTSL3P MAL LOC400550 LIPG DRD2 GJA1 PPP1R36 GUCY1B2 PROK1 MDGA2 LINC00336 SH2D5 MACROD2 NHSL1-AS1 TSKU PPP1R42 LOC100506274 DISP3 NMRK2 INSM2 RAB6B LDLR
CFAP107 NFATC2 DLK2 MMP11 TLE2 SLC25A21 NCAN LIME1 SCD5 ADORA1 TENM4 NPM2 WDR72 TWIST2 CMKLR2 LOC100506013 PLA2R1 PAX7 CRCT1 MIR2117 WIF1 INTS4P1 MIR196A1 ERBB4 MAPK8IP1
TEKTL1 SOX8 HOXC6 KIAA1217 PLEKHH2 TAAR8 MIR615 CRABP2 ADCY4 MIR149 CLEC4D AGBL4 SNAP25 NACA2 DUSP26 LOC145663 CLDN23 SLC17A8 EYA1 SORBS3 EDNRA LOC643037 OTOR MIR193B HOXC12
CLDN6 PDE3A CHST13 CNTNAP5 PPM1N CCDC8 LYPD5 ZEB2-AS1 SNORD114-11 PAQR5 LOC401463 LOC284578 ZSWIM2 RMST DNAH14 DPH1 TFAP2E GEM RRAD WFDC6 AHCY CD1A ART1 ATP8B5P FBXO16
TPPP3 TIMP4 NSG1 MTNR1B FAM120A2P KDELR3 CA3 CCL7 AMER2 ANKRD36BP2 TUSC3 GJA4 RHBG GRIA2 PEAR1 FOXC1 RAD21L1 LOC729970 C22orf31 KCTD19 FLRT2 SPEG ESM1 IQSEC2 PYGL
BSPH1 HIF3A ERAS PIANP ZNF853 TRIL CXCL14 HRG PRECSIT CNR1 CRYAB ADD2 BHLHE41 ESPNP PCDHGA12 MIR4679-1 OR10A6 NLRP6 RTN4RL2 DYNC1I1 CYBRD1 SPINK1 PTCH1 STC1 ADAM12
C5orf52 PTGER3 MTARC2 ZNF503-AS1 TMC7 ZBTB8A LOC441177 USP43 LOC157381 SYCP1 SLC9A4 MYLK4 APOD SEZ6L2 CHAD LMF1 MIR2277 HOXC9 SNORD114-24 LSR PEG10 AP1M2 C11orf40 ETS1 SCRT2
SLC6A2 MAFB NMBR CCDC160 TMEM255A PLEKHA5 TNR ACTC1 LOC641518 FGB ITGA7 SULT4A1 MAOA NLGN1 HCK GRIN2A MYH2 MEG3 CHRNB4 SDK2 PTPRR INTU L3MBTL4 MPZL2 FAM216B
SACK1B ASB5 DGAT2 GALNT8 CCND1 GREM2 LOC100506178 RASGRF1 ABLIM3 EML2 KCNK17 TTC29 ALKAL1 LIPI AKAIN1 LOC730755 LINC01312 PRKG2 LOXL1 MAP1A SLC9B2 LOC100131047 MIR4520-1 GRTP1 TLCD2
GARIN1B ADGRD2 OBSL1 NME9 DPP4 SPATA42 GGN LOC100506757 PCDHA10 LOC494141 VAX1 PLXDC1 VWA5B1 COL5A2 CNTN4 COL16A1 PVALB STEAP1 MLXIPL WNK4 DAW1 MIR449C TMC5 LINC00472 GLT8D2
TRIM67 NDST3 GFRA1 LOC100130301 SERTAD4 GRM3 STK33 MC5R SEMA5A F11 DPYSL5 MCF2L-AS1 TEX19 TAAR6 SYN1 MGLL AMOTL2 RGS22 GLYATL1 DBX1 BCL6B PDGFRB KRT7 HOXB2 PGR
